positive regulation of bleb assembly (GO:1904172)
Homo sapiens, miEAA, GO Annotations indirect mature

microRNAs (43):
- hsa-miR-215-5p
- hsa-miR-3167
- hsa-miR-764
- hsa-miR-4324
- hsa-miR-186-3p
- hsa-miR-192-5p
- hsa-miR-130b-5p
- hsa-miR-4312
- hsa-miR-6809-3p
- hsa-miR-520g-3p
- hsa-miR-640
- hsa-miR-876-5p
- hsa-miR-218-1-3p
- hsa-miR-301a-5p
- hsa-miR-146a-3p
- hsa-miR-150-5p
- hsa-miR-544b
- hsa-miR-1200
- hsa-miR-216b-5p
- hsa-miR-6790-3p
- hsa-miR-497-5p
- hsa-miR-4524b-3p
- hsa-miR-6833-3p
- hsa-miR-424-5p
- hsa-miR-186-5p
- hsa-miR-3934-5p
- hsa-miR-3191-5p
- hsa-miR-4753-3p
- hsa-miR-3921
- hsa-miR-1324
- hsa-miR-4653-5p
- hsa-miR-378a-5p
- hsa-miR-301b-5p
- hsa-miR-6778-3p
- hsa-miR-125a-3p
- hsa-miR-6880-3p
- hsa-miR-4682
- hsa-miR-6821-3p
- hsa-miR-627-3p
- hsa-miR-503-5p
- hsa-miR-520h
- hsa-miR-4768-5p
- hsa-miR-9-3p
